small nuclear ribonucleoprotein complex
Caenorhabditis elegans, Gene Ontology annotations

A ribonucleoprotein complex that contains at least one RNA of the small nuclear RNA (snRNA) class and as well as its associated proteins. These are typically named after the snRNA(s) they contain, e.g. U1 snRNP, U4/U6 snRNP, or 7SK snRNP. Many, of these complexes become part of the spliceosome involved in splicing of nuclear mRNAs. Others are involved in regulation of transcription elongation or 3'-end processing of replication-dependent histone pre-mRNAs.

Identifier: GO:0030532
Synonyms: small nuclear ribonucleoprotein; snRNP
Parent terms: is a Sm-like protein family complex; is a nuclear protein-containing complex; is a ribonucleoprotein complex
Child terms with annotated genes: U7 snRNP (1); spliceosomal snRNP complex (50)
Aspect: cellular component
Evidence codes: IEA electronic annotation

Genes annotated directly (3):
- rnp-3 (RRM domain-containing protein): part of, IEA
- rnp-2 (RRM domain-containing protein): part of, IEA
- snr-4 (putative small nuclear ribonucleoprotein Sm D2): part of, IEA

Further genes annotated to more specific terms (48):
B0205.15, C49H3.4, cus-2, dib-1, eftu-2, F10B5.2, F40F8.11, gut-2, lsm-3, lsm-4, lsm-5, lsm-6, lsm-7, lsm-8, luc-7L, luc-7L3, mog-2, phf-5, prp-18, prp-3, prp-31, prp-39, prp-4, prp-40, prp-6,
prp-8, prp-9, rbmx-2, repo-1, rnp-7, sap-49, sftb-1, sftb-2, snr-1, snr-2, snr-3, snr-5, snr-6, snr-7, snrp-200, snrp-3, snrp-40.1, snu-13, snu-23, snu-66, teg-1, teg-4, Y119D3B.12
